Blood_CT2_transitional B cell
Homo sapiens, Harmonizome dataset HuBMAP ASCT+B Augmented with RNA-seq Coexpression

Set type: cell type
Association: gene-cell type associations from curated genetic association studies
Measurement: association by various assays and literature curation

Genes (14):
- BCL7A (BAF chromatin remodeling complex subunit BCL7A)
- CD19 (CD19 molecule)
- CD22 (CD22 molecule)
- CD24 (CD24 molecule)
- CD27 (CD27 molecule)
- CD38 (CD38 molecule)
- CD5 (CD5 molecule)
- CR2 (complement C3d receptor 2)
- FCRLA (Fc receptor like A)
- IGLL5 (immunoglobulin lambda like polypeptide 5)
- KRT20 (keratin 20)
- MME (membrane metalloendopeptidase)
- SOX4 (SRY-box transcription factor 4)
- TCL1A (TCL1 family AKT coactivator A)
